Organism: Homo sapiens
Source: Harmonizome dataset CCLE Cell Line Gene CNV Profiles
Set type: cell line
Association: gene-cell line associations by copy number variation of gene across cell lines
Measurement: copy number variation by microarray

High copy number (512):
CSGALNACT1 MIR548I4 FMR1 FMR1-AS1 FMR1NB EXOC6B LOC646719 SLC1A3 NUP155 CPLANE1 NIPBL TTC23L GDNF RAD1 DNAJC21 BRIX1 AGXT2 DAB2 C9 FYB1 RICTOR WDR70 RIMOC1 FBXO4 MROH2B
PTGER4 TTC33 RPL37 LOC100506548 SNORD72 PRKAA1 CARD6 LOC401177 BASP1-AS1 BASP1 TARS1 LOC340113 SLC45A2 RXFP3 AMACR C1QTNF3 ADAMTS12 OXCT1 PLCXD3 OSMR AGMO MRPL19 SNHG18 SNORD123 TAS2R1
MIR4636 RAI14 CDH9 PRDM9 LOC340107 EGFLAM-AS4 MIR3650 EGFLAM IL7R CAPSL NADK2 PRLR UGT3A2 SPEF2 UGT3A1 SKP2 LMBRD2 MIR580 CDH18 SDK1 SUB1 NPR3 LOC153684 LOC648987 CCL28
HMGCS1 LOC100132356 ANXA2R NIM1K SELENOP ZBTB35 C7 LSP1P3 PURPL ATPSCKMT MYO10 ZNF622 RETREG1 C6 MARCHF11 SRD5A1 MIR4278 LINC01018 TENT4A UBE2QL1 MED10 LINC02145 CFAP90 FASTKD3 ADCY2
SEMA5A FBXL7 C1QTNF3-AMACR CCDC152 GHR DPP10 LOC285692 MIR2114 EOLA2-DT MAMLD1 MARCHF6 CCT5 ANKRD33B ROPN1L DAP CMBL OBSCN ZFR EOLA2 LINC01020 RANBP3L ICE1 MTMR12 CDH6 C5orf22
MIR4279 DROSHA OTULINL MIR4637 PMCHL1 OTULIN ANKH LOC100130744 TMEM267 NNT PAIP1 C5orf34 MRPS30 ADAMTS16 LOC442132 LRRC14B CCDC127 PLEKHG4B MTRR IRX2-DT IRX2 NSUN2 MIR4458HG LOC729506 MIR4458
MAGEA11 MTM1 DNAH5 CDH12 LIFR MAGEA8 IRX1 FGF10 SDHA PDCD6 SLC9A3-OT1 AHRR EXOC3-AS1 MIR4456 EXOC3 SLC9A3 GUSBP1 HCN1 LINC01019 MRPL36 NDUFS6 IRX4 MIR4277 EOLA1-DT IDS
TMEM185A MTMR1 HMGB3 CD99L2 PDZD2 GOLPH3 LOC728613 EOLA1 MIR4330 MAGEA5P MIR767 MIR105-2 MIR105-1 MAGEA12 MAGEA3 CSAG1 MAGEA6 GABRQ CDH10 APOBEC3B AFF2 SDHAP3 TRIP13 TMLHE MIR4457
CLPTM1L CLIC2 AMY2A SPDEF PACSIN1 RPS10 BGN PNMA3 PNMA5 VMA21 GPR50 PRRG3 FATE1 CNGA2 MIR452 MAGEA4 GABRE MAGEA10 LOC100533997 CETN2 NSDHL SLC6A3 CEP72 MIR1275 BRD9
GBP3 GRM4 LPCAT1 RAB39B MTCP1 CMC4 FUNDC2 BRCC3 EMD SMIM29 HMGA1 NUDT3 RPS10-NUDT3 FLNA SNORA56 GAB3 DKC1 SNORA36A MIR664B CTAG2 IKBKG G6PD FAM3A L1CAM ABCD1
BCAP31 SLC6A8 PNCK PLXNB3 PDZD4 SRPK3 IDH3G SSR4 DUSP9 CCNQ ZNF185 ZFP92 MIR4635 NKD2 LOC100506688 PASD1 GABRA3 TBC1D3C ZNF275 MAGEA1 SLC6A19 CTNND2 F8 SMIM9 TPPP
ATP2B3 MPP1 SNORA70 RPL10 TKTL1 HAUS7 NAA10 AVPR2 RENBP OPN1MW OPN1MW2 TEX28 OPN1LW TREX2 DNASE1L1 TAFAZZIN SLC10A3 YWHAEP7 GBP1 GBP7 GBP2 C1orf146 BTBD8 RPAP2 GLMN
EPHX4 BRDT GTF2B RBMXL1 KYAT3 PKN2 SLC6A18 MIR892A MIR888 MIR891B MIR891A MIR892B MIR890 SLITRK2 TRIO MECP2 MIR718 IRAK1 ARHGAP4 HCFC1 MIR3202-2 MIR3202-1 TMEM187 LINC01194 ATP6AP1
GDI1 FAM50A PLXNA3 LAGE3 UBL4A APOBEC3A_B GBP4 GFI1 EVI5 LRRC8C-DT LRRC8C GEMIN8P4 LRRC8D TERT VBP1 GBP5 GBP1P1 GBP6 LRRC8B SPANXN1 ZNF326 BARHL2 MIR514A1 ZNF644 UBE2NL
SLITRK4 SPANXN2 PHF3 PTP4A1 HSP90B3P CDC7 HFM1 ESCO1 APOBEC3C APOBEC3D MIR510 SPANXN3 MIR320C1 MIR506 MIR507 MIR508 TBC1D3B MIR509-1 MIR509-2 MIR509-3 SNRPD1 GREB1L APOBEC3G APOBEC3F MIR514B
ZDHHC11 ABHD3 TGFBR3 MIR133A1 MIR1-2 PARGP1 PARG OCLN MIB1 MIR514A3 MIR514A2 RASA4CP SPDYE1 SLC12A7 PPWD1 CENPK RGS7BP KGD4 SREK1 SREK1IP1 VPS41 CFAP144P1 GATA6 CENPH CCNB1
SLC30A5 LOC100303749 RNF180 PIK3R1 TRAPPC13 TRIM23 SHISAL2B HTR1A CCDC125 TAF9 RAD17 MPLKIP CDK7 LOC100506895 MIR3943 STARD3NL PSMA2 C7orf25 MRPL32 SGTB PURB MIR4657 AMPH STK17A ADAMTS6
OGDH AOAH-IT1 CDK13 DIMT1 HERPUD2 SNORA9 SNHG15 MYO1G SNORA5C SNORA5B SNORA5A POU6F2-AS1 CWC27 MIR1200 LINC00957 LRRC70 YAE1 LOC646999 RALA PGAM2 YKT6 GCK MIR4649 POLM MYL7
DBNL POLD2 AEBP1 AOAH LINC00265 NLN TMED4 DDX56 NPC1L1 GPR141 SFRP4 EPDR1 NME8 CD180 ROCK1 COA1 MATCAP2 BLVRA ANLN ERBIN URGCP-MRPS24 URGCP MRPS24 PPIA SEPTIN7P2
H2AZ2 RNY5 ADCY1 KIF2A INHBA-AS1 INHBA NACAD DPY19L2P1 SEPTIN7 FASTKD4 RAMP3 GLI3 IPO11 CAMK2B EEPD1 IGFBP1 IGFBP3 UBE2D4 POLR2J4 LOC401324 ZMIZ2 DPY19L1 MARVELD2 NPSR1 NPSR1-AS1
MC5R TENT2 CDC14C CXADRP3 POTEC VWC2 CCM2 ELMO1 MIER3 TBX20 SETD9 GAPT

Low copy number (629):
KLHL26, CRTC1, SMAD4, ADGRF3, INSR, PCDH11X, CCR7, ABCC6P2, KCND3, WLS, GNG12-AS1, SERPINB8, GAA, MIR4794, CEP89, MIR101-1, MIR3671, MIR3117, INSL5, SERBP1, IL12RB2, GADD45A, IL23R, DIRAS3, DYNLT5,
FDFT1, ZNF681, ZNF724, ANKRD30A, SLC35D1, ZNF726, HAVCR1P1, DNAI4, C1orf141, GNG12, LCP2, RPSA2, IFI44, IFI44L, ZNF91, OSTC, ZNF254, GAR1, RRH, PITX2, ENPEP, RPF1, GNG5, UOX, AK4,
MIER1, SGIP1, CFI, LHX8, UGT2A3, DNAJB4, GIPC2, FUBP1, NEXN, RPE65, DEPDC1, MIR1262, ETNPPL, ASB17, ACADM, RPL34, LEF1-AS1, PIGK, SNORD45A, SNORD45C, LRIT3, UBE2U, MIR4423, MSI2, SSX2IP,
SAMD13, DNASE2B, MCOLN3, ZNHIT6, ODF2L, CLCA1, SH3GLB1, ANKRD13C-DT, CTH, SRSF11, ANKRD13C, ZRANB2-DT, ZZZ3, TTLL7, USP33, BCAT1, ADGRE1, UGT8, MIR577, SGMS2, CYP2U1, ZNF675, MSH4, SNORD45B, RABGGTB,
MIR1243, AP1AR, TIFA, FAM241A, RAVER2, SEC24B-AS1, BCL10, LOC646626, C1orf52, CCN1, MCOLN2, CLCA3P, CASP6, PLA2G12A, RNU5D-1, RNU5E-1, MIR1973, HADH, PIN1P1, EEIG2, HENMT1, LRRC40, UGT2B7, PRPF38B, MIR186,
ZRANB2, NPNT, AIMP1, ADGRL4, CRIM1, ROR1, ARSJ, LINC01061, PYURF, FAM13A-AS1, HERC5, HERC6, PIGY, NAP1L5, SPP1, OR10H2, NEUROG2, MIR302C, MIR302B, MIR367, MIR302A, MIR302D, LARP7, NDST3, SNHG8,
SNORA24, ERICH3, ODAM, FDCSP, UGT2B4, SELENOF, CACHD1, SYDE2, ST6GALNAC5, TRAM1L1, CTBS, CLCA2, PRKACB, ANXA5, PP12613, SMIM43, VAV3-AS1, PRMT6, GC, AMBN, ADGRL2, MUC7, GPSM2, CISD2, SPATA42,
FNDC7, PAPSS1, ZRANB2-AS1, PTGFR, GIMD1, LINC01216, MIR197, GNAT2, GPR61, CYB561D1, TMEM167B, SCARNA2, ATXN7L2, SYPL2, GNAI3, PSMA5, TAF13, MYBPHL, PSRC1, SARS1, CELSR2, AMPD2, PPP3CA-DT, FPGT, LRRIQ3,
MIGA1, LOC645513, CENPE, PKD2, HSP90AB3P, IBSP, DMP1, NUDT9, HSD17B11, MYOZ2, ZGRF1, SULT1B1, STATH, HTN3, HTN1, PRR27, CSN1S2BP, INTS12, CSN1S1, CSN2, CEP170P1, HS2ST1, METTL14, ARLN, FABP2,
SEC24B, YTHDC1, NKX6-1, LPAR3, LINC01555, WDFY3-AS2, EMBP1, DNAI3, CCNA2, EXOSC9, GPRIN3, TIGD2, DCK, ENAM, UTP3, JCHAIN, CABS1, OPRPN, LOC256880, H2AZ1, LAMTOR3, DAPP1, DDIT4L, DNAJB14, MTTP,
ADH7, C4orf17, TRMT10A, BDH2, CXCL8, CXCL5, PPBP, PF4, CXCL6, PPBPP2, CXCL3, CXCL1, ALB, ADH1B, ZNF697, HSD3B1, HAO2, LOC728040, AMIGO1, SORT1, CFAP276, ELAPOR1, MGC27382, SLC39A8, SMARCA2,
CXXC4, AFP, HERC3, LEF1, MAD2L1, PPM1K, WARS2, MEPE, DSPP, SPARCL1, KLHL8, HSD17B13, TMPRSS11GP, PRSS12, CSN1S2AP, SULT1E1, UBL4B, ALX3, MIR3684, EIF4E, METAP1, LOC441025, FTLP10, TMPRSS11BNL, TMPRSS11B,
GRSF1, EPS8L3, GSTM3, CDS1, GSTM5, NOTCH2, MCUB, ADAM30, PRKCZ, DNAJC6, NAA11, GK2, NUDT6, FGF2, SLC9B2, COL25A1, BBS12, CETN4P, IL21, IL2, ADH1A, PCNAP1, ADH5, ADH4, BBS7,
SLC6A17, TBX15, DKK2, NBPF7P, REG4, TACR3, SLC9B1, SPRY1, COX18, LINC01091, EPGN, CXCL2, PF4V1, RBM15, MIR4451, PHGDH, HSD3B2, LINC00622, DDAH1, NOMO1, GSTM4, MIR5705, USP53, TNIP3, PRDM5,
ALPK1, PDE5A, RPL34-DT, PPM1J, MOV10, RHOC, TAFA3, CAPZA1, LOC643441, AKR7A2P1, SLC16A1, TSHB, TSPAN2, STRIP1, GSTCD, AHCYL1, EGF, MAB21L3, MMRN1, SNCA-AS1, CSF1, CLCA4, MANBA, BMP2K, PAQR3,
SLC4A4, SOWAHB, AREG, BLTP1, ADH6, RGS7, SLC25A24, LRRC7, ANKRD50, C4orf36, LOC100506746, SLC10A6, STXBP3, PROK1, LAMTOR5, KCNA3, CYMP, KCNA2, NRAS, CSDE1, SIKE1, KCNA10, FAT4, MIR2054, AFM,
ATP1A1-AS1, ATP1A1, MOB1B, BCL2L15, PTPN22, AP4B1-AS1, PHTF1, CDKL2, RCHY1, ODAPH, THAP6, MIR320B1, TBCK, AMTN, MIR4256, CSN3, CTTNBP2NL, WDFY3, PRDM8, NHLH2, SLC22A15, NAAA, SDAD1, PPEF2, CXCL9,
CXCL11, CXCL10, SCARB2, STBD1, NUP54, ART3, CCNG2, MRPL1, SCFD2, NFKB1, ANXA3, EREG, BTC, LOC100507053, ADAD1, LOC440600, SLC16A4, BCAS2, SYCP1, DENND2C, AMPD1, TRIM33, CD2, RASSF6, CD58,
EMCN, MIR4450, APTR, CEPT1, DRAM2, LRIF1, CD53, NDST4, NKAIN3, RSBN1, DCLRE1B, AP4B1, HIPK1, PDHA2, MIR942, TRIM45, TTF2, WNT2B, USO1, ST7L, UGT2A2, CIMAP3, NPFFR2, LINC00989, FGF5,
PCAT4, VANGL1, RASGEF1B, BMP3, SNCA, LINC00575, TMEM150C, ENOPH1, HNRNPDL, COQ2, HPSE, SEPTIN11, CCNI, CNOT6L, ARHGEF38-IT1, CLCC1, UBE2D3, MAN1A2, PARM1, KCNC4, RSBN1L, STPG2, ADH1C, TET2, G3BP2,
VTCN1, SPAG17, SYT14P1, CHI3L2, DENND2D, PEX14, MAGI3, RUFY3, SYNPO2, NDNF, NGF, UGT2A1, GDAP2, WDR3, ANTXR2, CASQ2, PRKG2, MIR575, GPAT3, SMR3A, ABRAXAS1, MRPS18C, HELQ, PLAC8, ANKRD17,
LINC01094, SMR3B, PPP3CA, LOC550113, BMPR1B, OLFML3, RAP1A, INKA2-AS1, DDX20, PTGFRN, OVGP1, C1orf162, WDR77, ATP5PB, LINC01160, FAM13A, THAP9, THAP9-AS1, SEC31A, COPS4, FAM47E-STBD1, SMARCAD1, CXCL13, ATOH1, TENT5C,
BANK1, MTHFD2L, AFF1, SYT6, SHROOM3, AK5, RAP1GDS1, INKA2, NBPF6, HMGCS2, LOC100129138, COL24A1, ZCCHC7, LRIG2, PTGER3, TNNI3K, FOCAD, TMPRSS11F, CD101, COL11A1, FAM47E, PGBP, LEPROT, FPGT-TNNI3K, PDLIM5,
KANK1, SNTG2, AFG2A, WDR47, LEPR, LIN54, HSD3BP4, HNRNPD, ANP32CP, ST6GALNAC3, SNORD127, ADORA3, TRPC3, VAV3, RUMY2, RBMS3, PTPRG, TTC7B, NTNG1, ARHGEF38, ELOVL6, IFT80, ADAMTS3, PPA2, H2BP1,
FCGR1BP, ANK2, NCOA7, FKBP3, HPGDS, GK3, MIR578, MSMO1, FAM218A, TSPAN5, KLHL28, CHIA, TRIM61, KLHL2, TRIM60, APELA, PTPN13, PDE4B, AKNAD1, PRPF39, PRAMEF4, PRAMEF10, TMEM192, MIR548G, CHIAP2,
HNRNPCL2, TYW3, SEC24D, UGT2B15

Gene set: PK45H
A immortal human cell line cell that has the characteristics: Human pancreatic carcinoma cell line, the same patient as RCB2141. TKG0491(Deposited from Tohoku Univ.). (Cell Line Ontology, CLO_0050106)
